# HIST1H4A

Organism: Homo sapiens
Source: miEAA, NPInter mature

microRNAs (7):
hsa-miR-1291 hsa-miR-9-3p hsa-miR-539-5p hsa-miR-34a-3p hsa-miR-551b-3p hsa-miR-1301-3p hsa-miR-659-3p
